Disease: nephrotic syndrome
Species: Homo sapiens
Database: Rat Genome Database disease ontology annotations
Description: A nephrosis characterized by marked increase in glomerular protein permeability resulting in marked elevation of urine protein levels, hypoalbuminemia, hyperlipidemia, and hypercoagulability.
Identifier: DOID:1184
Synonyms: Nephrotic Syndromes
Parent terms: is a syndrome; is a nephrosis
Child terms with annotated genes: Schimke immuno-osseous dysplasia (1); Pierson syndrome (3); lipoid nephrosis (7); familial nephrotic syndrome (46); Cystinosis, Late-Onset Juvenile or Adolescent Nephropathic Type (1); Junctional Epidermolysis Bullosa 7, with Interstitial Lung Disease and Nephrotic Syndrome (1); Cataracts, Hearing Impairment, Nephrotic Syndrome, and Enterocolitis (1); Diffuse Mesangial Sclerosis (4)
Evidence codes: EXP inferred from experiment; IAGP association of genotype and phenotype; IDA direct assay; IEP expression pattern; ISO sequence orthology; ISS sequence or structural similarity

Genes annotated directly (114):
- ITGB4 (integrin subunit beta 4): IAGP from ClinVar PMID:25741868
- CD2 (CD2 molecule): EXP from CTD PMID:2465858
- ITSN1 (intersectin 1): IAGP from ClinVar PMID:25741868
- SOD2 (superoxide dismutase 2): EXP from CTD PMID:9152291; IEP PMID:9152291
- LAMA5 (laminin subunit alpha 5): IAGP from ClinVar PMID:25741868; IAGP from ClinVar PMID:29534211
- MPV17 (mitochondrial inner membrane protein MPV17): ISS from MouseDO
- EDN1 (endothelin 1): EXP from CTD PMID:34783119
- ITGA3 (integrin subunit alpha 3): IAGP from ClinVar PMID:29127259
- ECE1 (endothelin converting enzyme 1): ISO PMID:12972712
- ALOX5 (arachidonate 5-lipoxygenase): ISO PMID:19194550
- SCNN1G (sodium channel epithelial 1 subunit gamma): ISO PMID:16189294
- PTGS2 (prostaglandin-endoperoxide synthase 2): ISO PMID:19194550
- APOA1 (apolipoprotein A1): ISO PMID:18614621
- COL4A1 (collagen type IV alpha 1 chain): EXP from CTD PMID:1281619
- GPX4 (glutathione peroxidase 4): IEP PMID:20685819
- NPHS1 (NPHS1 adhesion molecule, nephrin): IAGP from ClinVar; IAGP from ClinVar PMID:25741868; IAGP from ClinVar PMID:29127259; 2 more | treatment, ISO PMID:15942045
- DHTKD1 (dehydrogenase E1 and transketolase domain containing 1): IAGP from ClinVar PMID:28492532
- APOC2 (apolipoprotein C2): IEP PMID:8366982
- LIPC (lipase C, hepatic type): ISO PMID:9186885
- GPAM (glycerol-3-phosphate acyltransferase, mitochondrial): ISO PMID:18614621
- GP1BA (glycoprotein Ib platelet subunit alpha): IEP PMID:12185480
- MYH9 (myosin heavy chain 9): IAGP from ClinVar PMID:24033266; IAGP from ClinVar PMID:25741868
- SERPINC1 (serpin family C member 1): EXP from CTD PMID:11304663; ISO PMID:7532794 | disease progression, IEP PMID:8979144
- EDNRA (endothelin receptor type A): ISO PMID:12972712
- VLDLR (very low density lipoprotein receptor): ISO PMID:9186864
- WT1 (WT1 transcription factor): IAGP from ClinVar; IAGP from ClinVar PMID:10094551; IAGP from ClinVar PMID:25145932; 2 more
- TBC1D8B (TBC1 domain family member 8B): IAGP from ClinVar PMID:25741868
- JAK2 (Janus kinase 2): ISO PMID:17823504
- FGF2 (fibroblast growth factor 2): EXP from CTD PMID:21441931
- BGLAP (bone gamma-carboxyglutamate protein): IEP PMID:22989431
- ACE (angiotensin I converting enzyme): ISO PMID:2175683 | treatment, ISO PMID:15942045
- HADHB (hydroxyacyl-CoA dehydrogenase trifunctional multienzyme complex subunit beta): IAGP from ClinVar PMID:25741868
- APOE (apolipoprotein E): IAGP from ClinVar PMID:10432380; IEP PMID:2381443
- ARHGDIA (Rho GDP dissociation inhibitor alpha): ISS from MouseDO
- TRPC6 (transient receptor potential cation channel subfamily C member 6): IAGP from ClinVar; IAGP from ClinVar PMID:15879175
- NOS1 (nitric oxide synthase 1): ISO PMID:12853118
- NCK2 (NCK adaptor protein 2): EXP from CTD PMID:19443634
- NPHS2 (NPHS2 stomatin family member, podocin): EXP from CTD PMID:16898497; IAGP from ClinVar; IAGP from ClinVar PMID:10742096; 3 more | treatment, ISO PMID:15942045
- UMOD (uromodulin): IAGP from ClinVar PMID:25741868
- DDC (dopa decarboxylase): ISO PMID:16204272
- CPB2 (carboxypeptidase B2): IEP PMID:12439147
- SCNN1A (sodium channel epithelial 1 subunit alpha): ISO PMID:15075188; ISO PMID:16189294
- SYNPO (synaptopodin): IAGP from ClinVar PMID:25741868
- SLC35F1 (solute carrier family 35 member F1): IAGP from ClinVar PMID:29127259
- APOC3 (apolipoprotein C3): IEP PMID:8366982
- ENG (endoglin): IAGP from ClinVar PMID:17576681
- DGAT1 (diacylglycerol O-acyltransferase 1): ISO PMID:15200432
- GPX3 (glutathione peroxidase 3): IEP PMID:12824952; IEP PMID:20685819; ISO PMID:20685819
- GUCA2B (guanylate cyclase activator 2B): EXP from CTD PMID:15780094
- LAMB2 (laminin subunit beta 2): IAGP from ClinVar; IAGP from ClinVar PMID:15367484; IAGP from ClinVar PMID:17576681; 3 more
- SOAT1 (sterol O-acyltransferase 1): ISO PMID:11967026
- APOB (apolipoprotein B): ISO PMID:11135070
- KCNJ1 (potassium inwardly rectifying channel subfamily J member 1): ISO PMID:21606114
- CNKSR2 (connector enhancer of kinase suppressor of Ras 2): IAGP from ClinVar PMID:25741868
- SERPINE1 (serpin family E member 1): EXP from CTD PMID:17513194
- ITSN2 (intersectin 2): ISS from MouseDO
- IL2 (interleukin 2): EXP from CTD PMID:19242727
- TNS2 (tensin 2): IAGP from ClinVar PMID:25741868
- COL4A5 (collagen type IV alpha 5 chain): IAGP from ClinVar; IAGP from ClinVar PMID:15044104; IAGP from ClinVar PMID:25741868
- IL1RN (interleukin 1 receptor antagonist): IAGP PMID:14758530
- AVIL (advillin): IAGP from ClinVar PMID:25741868
- CUBN (cubilin): IAGP from ClinVar; IAGP from ClinVar PMID:25741868
- NCK1 (NCK adaptor protein 1): EXP from CTD PMID:19443634
- TGFB1 (transforming growth factor beta 1): EXP from CTD PMID:10515446
- SMAD1 (SMAD family member 1): ISO PMID:17803470
- PPARGC1A (PPARG coactivator 1 alpha): ISO PMID:22874759
- SOAT2 (sterol O-acyltransferase 2): ISO PMID:11967026
- SCNN1B (sodium channel epithelial 1 subunit beta): ISO PMID:15075188; ISO PMID:16189294
- SMARCAL1 (SNF2 related chromatin remodeling annealing helicase 1): IAGP from ClinVar PMID:11799392; IAGP from ClinVar PMID:29127259
- GPX1 (glutathione peroxidase 1): ISO PMID:20685819
- INF2 (inverted formin 2): IAGP from ClinVar; IAGP from ClinVar PMID:29127259
- APOL1 (apolipoprotein L1): IAGP from ClinVar PMID:20635188
- HSD11B2 (hydroxysteroid 11-beta dehydrogenase 2): EXP from CTD PMID:15199296
- TFPI (tissue factor pathway inhibitor): IEP PMID:22319062
- COL1A1 (collagen type I alpha 1 chain): EXP from CTD PMID:1281619
- TNFRSF11B (TNF receptor superfamily member 11b): IEP PMID:22989431
- ALMS1 (ALMS1 centrosome and basal body associated protein): IAGP from ClinVar PMID:28492532
- IL1B (interleukin 1 beta): IEP PMID:21103916; ISO PMID:21359962 | severity, IAGP PMID:14760799
- PODXL (podocalyxin like): IAGP from ClinVar PMID:25741868
- MYO1E (myosin IE): IAGP from ClinVar; IAGP from ClinVar PMID:25741868; IAGP from ClinVar PMID:29127259
- IGFALS (insulin like growth factor binding protein acid labile subunit): IEP PMID:11248742
- CRB2 (crumbs cell polarity complex component 2): IAGP from ClinVar PMID:15851977
- A2M (alpha-2-macroglobulin): EXP from CTD PMID:11304663; ISO PMID:9453001
- COL4A2 (collagen type IV alpha 2 chain): EXP from CTD PMID:1281619
- TTC21B (tetratricopeptide repeat domain 21B): IAGP from ClinVar; IAGP from ClinVar PMID:25741868; IAGP from ClinVar PMID:28492532
- FOXD2 (forkhead box D2): IAGP from ClinVar PMID:25741868
- TF (transferrin): EXP from CTD PMID:17178036
- ALB (albumin): EXP from CTD PMID:1556257; IDA PMID:22203175
- KANK4 (KN motif and ankyrin repeat domains 4): IAGP from ClinVar PMID:25741868
- IL4 (interleukin 4): treatment, ISO PMID:24812565
- CFL1 (cofilin 1): treatment, ISO PMID:24737737
- PKD1 (polycystin 1, transient receptor potential channel interacting): IAGP from ClinVar PMID:25741868
- AGXT (alanine--glyoxylate aminotransferase): IAGP from ClinVar PMID:29127259
- ANLN (anillin, actin binding protein): IAGP from ClinVar PMID:28492532
- HLA-DRB1 (major histocompatibility complex, class II, DR beta 1): EXP from CTD PMID:11095018
- ACAT1 (acetyl-CoA acetyltransferase 1): ISO PMID:19147991
- F3 (coagulation factor III, tissue factor): EXP from CTD PMID:17513194
- FAT1 (FAT atypical cadherin 1): IAGP from ClinVar PMID:25741868; IAGP from ClinVar PMID:26905694; ISS from MouseDO
- COL4A4 (collagen type IV alpha 4 chain): IAGP from ClinVar; IAGP from ClinVar PMID:25741868
- PDSS2 (decaprenyl diphosphate synthase subunit 2): IAGP from ClinVar PMID:17186472
- NFKBIA (NFKB inhibitor alpha): exacerbates, IEP PMID:17441336
- IL5 (interleukin 5): IEP PMID:22665336
- EPO (erythropoietin): treatment, IDA PMID:23128049
- MXRA5 (matrix remodeling associated 5): IAGP from ClinVar PMID:29127259
- CFI (complement factor I): disease progression, IEP PMID:9745775
- NUP93 (nucleoporin 93): IAGP from ClinVar PMID:25741868; IAGP from ClinVar PMID:28492532
- GPC5 (glypican 5): EXP from CTD PMID:21441931
- CLCN5 (Cl-/H+ antiporter 5): IAGP from ClinVar; IAGP from ClinVar PMID:15086899
- PLA2G7 (phospholipase A2 group VII): IEP PMID:15292677; ISO PMID:8692015
- PLCE1 (phospholipase C epsilon 1): IAGP from ClinVar; IAGP from ClinVar PMID:25741868; IAGP from ClinVar PMID:29127259 | onset, IAGP PMID:17086182
- NR3C1 (nuclear receptor subfamily 3 group C member 1): treatment, IEP PMID:15833166
- TNFRSF13B (TNF receptor superfamily member 13B): IAGP from ClinVar PMID:16007086
- CTSL (cathepsin L): ISO PMID:15197181
- COQ2 (coenzyme Q2, polyprenyltransferase): IAGP from ClinVar PMID:17855635; IAGP from ClinVar PMID:29127259

Genes annotated directly: IAGP from ClinVar (5):
- ARHGAP24 (Rho GTPase activating protein 24)
- LMX1B (LIM homeobox transcription factor 1 beta)
- PAX2 (paired box 2)
- REN (renin)
- RUNX2 (RUNX family transcription factor 2)

Further genes annotated to more specific terms (31):
ALG1 ANXA5 BMP7 CCL11 CDKN1A COQ8B CTNS DAAM2 DGKE DICER1 DKC1 EMP2 IL13 IL17A KANK2 KIRREL1 LGALS1 MAGI2 MMP1 NOS1AP NUP107 NUP133 NUP160 NUP205 NUP85
PPP2R5D PTPRO SGPL1 SPINK1 STAT6 XPO5
